regulatory RNA binding
Homo sapiens, Gene Ontology annotations

Binding to a small regulatory RNA, a short RNA (usually 50-200 nt long) that is either independently transcribed or processed from a longer RNA by an RNAse enzyme.

Identifier: GO:0061980
Parent terms: is a RNA binding
Child terms with annotated genes: piRNA binding (7); siRNA binding (12); miRNA binding (52)
Aspect: molecular function
Evidence codes: IEA electronic annotation

Genes annotated directly (1):
- DICER1 (dicer 1, ribonuclease III): enables, IEA

Further genes annotated to more specific terms (67):
AGO1, AGO2, AGO3, AGO4, ARB2A, ARB2BP, CNOT7, DDX21, DHX9, DNM3OS, ELAVL1, FMR1, GAS5, HNRNPA1, HNRNPA2B1, HNRNPU, Homo sapiens (human) novel transcript, antisense to SUPT6H, HOTAIR, HOTTIP, KCNQ1OT1, LIN28A, LINC-ROR, LINC00115, MALAT1, MATR3,
MBD2, MECP2, MIAT, NEAT1, OIP5-AS1, PACERR, PIWIL1, PIWIL2, PIWIL3, PIWIL4, PNPT1, POU5F1, PRAL, PRKRA, PUM1, PUM2, PVT1, QKI, RBM10, RBM4, RC3H1, SMAD5-AS1, SOCS3, SOX2, SOX4,
SPOUT1, TARBP2, TEX19, TLR7, TLR9, TRIM71, TUSC8, TUT4, TUT7, XIST, YBX1, ZC3H10, ZC3H12A, ZC3H7A, ZC3H7B, ZNF346, ZNF697
